Organism: Candida dubliniensis CD36
Source: Gene Ontology annotations
Aspect: molecular function
Evidence codes: IEA electronic annotation

Genes annotated directly (1):
- FUM12 (Fum12p): enables, IEA

GO term: fumarate hydratase activity
Catalysis of the reaction: (S)-malate = fumarate + H2O.
Identifier: GO:0004333
Parent terms: is a hydro-lyase activity
